# postsynapse

Organism: Mus musculus
Source: miEAA, miRPathDB GO Cellular component mature

microRNAs (5):
mmu-miR-3964, mmu-miR-208a-3p, mmu-miR-499-5p, mmu-miR-208b-3p, mmu-miR-142a-5p
